# SUPB15

Organism: Homo sapiens
Source: Harmonizome dataset CCLE Cell Line Gene Mutation Profiles
Set type: cell line
Association: gene-cell line associations by mutation of gene in cell line
Measurement: gene mutation by hybrid capture sequencing

disease: acute lymphoblastic leukemia (Cell Line Ontology, CLO_0009161)

Genes (74):
AAK1, ABL2, ACACA, ADAM17, ADAM28, ADAMTS18, ADGRG4, AKAP12, AKAP9, APC, ASPH, BCL3, BMP4, CDK11B, CEP43, CHD9, CLK1, CLTCL1, COQ8A, DACH1, DGKB, DOCK3, DYRK4, EP300, EPHA6,
EXT1, EXT2, FANCC, FBN2, FGFR3, FLI1, FLT4, FN1, GRIA3, ILK, INPP4B, ITGAV, ITGB1, ITPR2, KIAA1549, KLK7, LRP1B, LRP2, MAML3, MAP3K1, MAP3K14, MAP3K5, MAPKAPK3, MCM3AP-AS1, MSH3,
NCAM1, NCOA3, NLRP1, NPM1, NPR1, NR1H2, NR1H3, PAX3, PKHD1, PRKCZ, PRKDC, RECQL4, ROCK2, RPN1, RXRA, STK31, TAF1, TCF21, TEC, TMEM123, TTBK1, TTN, VEGFC, XPO4
